Relations of Homo sapiens SMYD3 in curated interaction databases, through Pathway Commons

SMYD3 interacts with AKT1 (BIND) [PMID 15235609]; ALDH3A2 (IntAct/BioGRID) [PMID 24981860]; AMY1A (IntAct/BioGRID) [PMID 24981860]; AMY1B (IntAct/BioGRID) [PMID 24981860]; AMY1C (IntAct/BioGRID) [PMID 24981860]; APP (BioGRID) [PMID 21832049]; CAMK2B (IntAct/BioGRID) [PMID 21988832]; CDC37 (IntAct/BioGRID) [PMID 25036637]; CFTR (IntAct) [PMID 35156780]; CRIP1 (BIND) [PMID 15235609]; CSE1L (BioGRID) [PMID 35831314]; CSTF2T (IntAct/BioGRID) [PMID 32296183]; CYP39A1 (IntAct/BioGRID) [PMID 21988832]; DDOST (IntAct) [PMID 17353931]; DLGAP5 (BIND) [PMID 15235609]; EED (BioGRID) [PMID 22659877]; EEF1AKMT3 (BioGRID) [PMID 33961781]; ENKD1 (IntAct) [PMID 32296183]; ENPP1 (IntAct/BioGRID) [PMID 24981860]; ERO1A (BIND) [PMID 15235609]; ESR1 (BioGRID) [PMID 19509295]; EZH2 (BioGRID) [PMID 22659877]; FAR1 (IntAct) [PMID 17353931]; FOS (BIND) [PMID 15235609]; FOXN3 (BIND) [PMID 15235609].
SMYD3 interacts with GYG2 (BioGRID) [PMID 33961781]; H3-4 (BioGRID) [PMID 15235609]; H3-5 (IntAct/BioGRID) [PMID 23455924]; H4C1 (IntAct/BioGRID) [PMID 24981860]; H4C11 (IntAct/BioGRID) [PMID 24981860]; H4C12 (IntAct/BioGRID) [PMID 24981860]; H4C13 (IntAct/BioGRID) [PMID 24981860]; H4C14 (IntAct/BioGRID) [PMID 24981860]; H4C15 (IntAct/BioGRID) [PMID 24981860]; H4C16 (IntAct/BioGRID) [PMID 24981860]; H4C2 (IntAct/BioGRID) [PMID 24981860]; H4C3 (IntAct/BioGRID) [PMID 24981860]; H4C4 (IntAct/BioGRID) [PMID 24981860]; H4C5 (IntAct/BioGRID) [PMID 24981860]; H4C6 (IntAct/BioGRID) [PMID 24981860]; H4C8 (IntAct/BioGRID) [PMID 24981860]; H4C9 (IntAct/BioGRID) [PMID 24981860]; HELZ (BIND/BioGRID) [PMID 15235609]; HIF1A (BIND/BioGRID) [PMID 15235609, 36273580]; HNRNPL (BioGRID) [PMID 28611215]; HSP90AA1 (BIND/IntAct/BioGRID/HPRD) [PMID 15235609, 26186194, 28514442, 33961781]; HSP90AA5P (IntAct/BioGRID) [PMID 26186194, 28514442, 33961781]; HSP90AB1 (IntAct/BioGRID) [PMID 26186194, 28514442, 33961781]; HSP90AB3P (IntAct/BioGRID) [PMID 26186194, 28514442, 33961781]; HSP90AB4P (IntAct/BioGRID) [PMID 26186194, 28514442, 33961781].
SMYD3 interacts with KDM3B (IntAct/BioGRID) [PMID 26186194, 28514442]; KMT2E (BioGRID) [PMID 26678539]; LCOR (IntAct) [PMID 35914814]; LTB4R2 (BIND) [PMID 15235609]; MAGED4 (BioGRID) [PMID 26186194]; MAGED4B (BioGRID) [PMID 26186194]; MAP3K2 (IntAct/DIP/BioGRID) [PMID 27066749, 35819319]; MEST (IntAct/BioGRID) [PMID 17353931]; MKRN3 (IntAct/BioGRID) [PMID 32296183]; MMP14 (BIND) [PMID 15235609]; MRPL23 (IntAct/BioGRID) [PMID 24981860]; MRPL24 (IntAct/BioGRID) [PMID 24981860]; MRPL28 (IntAct/BioGRID) [PMID 24981860]; MRPL41 (IntAct/BioGRID) [PMID 24981860]; MRPL47 (IntAct/BioGRID) [PMID 24981860]; NDUFAB1 (IntAct/BioGRID) [PMID 21988832]; NFYB (IntAct/BioGRID) [PMID 21988832]; NME1 (IntAct/BioGRID) [PMID 24981860]; NTMT1 (BioGRID) [PMID 33961781]; NUP54 (IntAct/BioGRID) [PMID 32296183]; PBX2 (BIND/IntAct/HPRD) [PMID 14667819]; PELI2 (BIND) [PMID 15235609]; PKN1 (IntAct/BioGRID) [PMID 32296183]; PLCB3 (BioGRID) [PMID 26344197]; PNP (BIND) [PMID 15235609].
SMYD3 interacts with POLR2A (BioGRID) [PMID 15235609]; POLR2K (HPRD) [PMID 15235609]; PPP1R13B (BIND) [PMID 15235609]; PRKN (BioGRID) [PMID 35256949]; PTGER3 (BioGRID) [PMID 33961781]; PTGES3 (BioGRID) [PMID 33961781]; RCAN3 (IntAct/BioGRID) [PMID 26186194, 28514442, 33961781]; RNF113A (BioGRID) [PMID 35819319]; RPL27 (IntAct/BioGRID) [PMID 24981860]; RPL7A (IntAct/BioGRID) [PMID 24981860]; RPLP2 (IntAct/BioGRID) [PMID 24981860]; RPS27L (IntAct/BioGRID) [PMID 24981860]; SERPINA1 (BIND) [PMID 15235609]; SHC3 (IntAct/BioGRID) [PMID 32296183]; SIPA1L1 (BIND) [PMID 15235609]; SMYD1 (IntAct/BioGRID) [PMID 24981860]; SNX27 (BioGRID) [PMID 34315543]; TEDC1 (BIND) [PMID 15235609]; TIPARP (BioGRID) [PMID 35439318]; TMA7 (IntAct/BioGRID) [PMID 30021884]; TOMM40 (HPRD) [PMID 15235609]; TP53 (BioGRID) [PMID 31002112]; TRAF3 (BIND) [PMID 15235609]; TRIM67 (BioGRID) [PMID 36215168]; TRIT1 (IntAct/BioGRID) [PMID 23455924].
SMYD3 interacts with TRMT2A (BioGRID) [PMID 26344197]; TUBA1B (IntAct/BioGRID) [PMID 24981860]; UBE2R2 (BioGRID) [PMID 31002112]; VANGL1 (IntAct/BioGRID) [PMID 21988832]; WDHD1 (BIND) [PMID 15235609]; ZIC1 (IntAct) [PMID 32296183]; ZNF219 (BIND) [PMID 15235609]; ZNF557 (BioGRID) [PMID 23455924]; ZNF57 (IntAct) [PMID 23455924].